Disease: ectodermal dysplasia 10B
Species: Mus musculus
Database: Alliance of Genome Resources disease annotations
Description: A hypohidrotic ectodermal dysplasia that has material basis in homozygous or compound heterozygous mutation in the EDAR gene on chromosome 2q13.
Identifier: DOID:0111665
Synonyms: AUTOSOMAL RECESSIVE HYPOHIDROTIC ECTODERMAL DYSPLASIA SYNDROME; ECTD10B; ectodermal dysplasia 10B, hypohidrotic/hair/nail type, autosomal recessive; ECTODERMAL DYSPLASIA 10B, HYPOHIDROTIC/HAIR/TOOTH TYPE, AUTOSOMAL RECESSIVE; EDA
Parent terms: is a autosomal recessive disease; is a hypohidrotic ectodermal dysplasia
Evidence codes: IEA electronic annotation

Associated genes (1):
- Edar (ectodysplasin-A receptor): implicated via orthology, IEA based on EDAR (Hsa)
